Organism: Homo sapiens
Source: miEAA, miRWalk GO mature

microRNAs (30):
hsa-let-7b-5p, hsa-miR-1-3p, hsa-miR-101-3p, hsa-miR-106b-5p, hsa-miR-124-3p, hsa-miR-125b-5p, hsa-miR-143-3p, hsa-miR-149-3p, hsa-miR-155-5p, hsa-miR-16-5p, hsa-miR-185-5p, hsa-miR-18a-5p, hsa-miR-192-5p, hsa-miR-193b-3p, hsa-miR-215-5p, hsa-miR-24-3p, hsa-miR-26a-5p, hsa-miR-26b-5p, hsa-miR-302a-3p, hsa-miR-302b-3p, hsa-miR-302c-3p, hsa-miR-302d-3p, hsa-miR-30c-2-3p, hsa-miR-335-5p, hsa-miR-34a-5p,
hsa-miR-423-5p, hsa-miR-451a, hsa-miR-615-3p, hsa-miR-9-5p, hsa-miR-92a-3p

microRNA set: GO0006809 nitric oxide biosynthetic process
